Gene set: Caudal regression syndrome
Species: Homo sapiens
Database: Enrichr library Rare Diseases AutoRIF Gene Lists
Set type: genes associated with a disease
Resource: https://amp.pharm.mssm.edu/geneshot/

Genes (55):
ACD AGA BAD BAX BCR BRAF C2 C3 C5 C6 CAST CBS CHIA CIT CLTCL1 CYP1B1 CYP26A1 CYP26B1 DACT1 DVL2 ECE1 ECEL1 FAS FGF8 FH
GALE GCK GDF11 HOXB5 HP LFNG LPA MARCO MBTPS1 MNX1 MORN1 NOP53 NOS1 NPY PCSK5 PDZD2 PGP POLE PRKN PTEN RET RHO SKI SPTBN5 TBX1
TPP1 VANGL1 VIP WT1 ZBTB16
